# PMC8713783-pnas.2113178118.sd02.xlsx-DN genes-L5 6-CC

Organism: Homo sapiens
Source: Enrichr library Rummagene signatures
Set type: gene sets mined from supplementary tables of open-access papers
Resource: https://rummagene.com/

Labelled down (27):
- ACTL6B (actin like 6B)
- AP2S1 (adaptor related protein complex 2 subunit sigma 1)
- DAGLA (diacylglycerol lipase alpha)
- DRD1 (dopamine receptor D1)
- EP400 (E1A binding protein p400)
- ESR2 (estrogen receptor 2)
- HMGN1 (high mobility group nucleosome binding domain 1)
- HNRNPU (heterogeneous nuclear ribonucleoprotein U)
- KATNAL2 (katanin catalytic subunit A1 like 2)
- KIF13B (kinesin family member 13B)
- LIN7B (lin-7 cell polarity scaffold B)
- LZTS2 (leucine zipper tumor suppressor 2)
- MEGF11 (multiple EGF like domains 11)
- NCKAP5 (NCK associated protein 5)
- NLGN2 (neuroligin 2)
- PHB1 (prohibitin 1)
- PNPLA7 (patatin like domain 7, lysophospholipase)
- RAB39B (RAB39B, member RAS oncogene family)
- RNF25 (ring finger protein 25)
- SLC9A9 (solute carrier family 9 member A9)
- SMAD4 (SMAD family member 4)
- SRCAP (Snf2 related CREBBP activator protein)
- TAF1C (TATA-box binding protein associated factor, RNA polymerase I subunit C)
- TAF6 (TATA-box binding protein associated factor 6)
- TTN (titin)
- USH2A (usherin)
- XPC (XPC complex subunit, DNA damage recognition and repair factor)

Study: PMC8713783
